mmu-miR-187-3p
Mus musculus, DIANA-TarBase v9

Targets supported by HITS-CLIP (1):
- Atp5f1d (ATP synthase F1 subunit delta)
